Gene set: phospholipase activity (GO:0004620)
Species: Danio rerio
Database: FishEnrichr library GO Molecular Function 2018
Set type: genes annotated to a Gene Ontology molecular function

Genes (26):
abhd6b enpp2 pnpla6 ddhd1b pld1a ddhd1a abhd3 pnpla7a sec23ip zgc:101699 pitpnm3 pla2g4ab si:ch73-55i23 smpd5 smpd1 pla2g4aa pla2g4f si:dkey-177p2 napepld pld6 ddhd2 smpd2b abhd6a smpd2a pnpla7b
si:ch211-214p16
